Organism: Gallus gallus
Source: Gene Ontology annotations
Aspect: cellular component
Evidence codes: IEA electronic annotation; ISS sequence or structural similarity

Genes annotated directly (4):
- MFAP1 (microfibrillar associated protein 1): part of, ISS; IEA
- SMU1 (DNA replication regulator and spliceosomal factor): part of, ISS; IEA
- SNRPE (small nuclear ribonucleoprotein polypeptide E): part of, ISS
- SNRPN (small nuclear ribonucleoprotein polypeptide N): part of, ISS; IEA

Genes annotated directly: part of, IEA (21):
RAB33A, PRPF38A, SF3A1, LSM4, PRPF3, SF3B3, SF3B1, PRPF6, SF3B4, SNRPD2, PRPF4, SNIP1, SF3B5, SNRPB2, SNRPF, ZMAT2, SNRNP200, SNRPGP15, SNRPA1, SF3A2, PHF5A

Genes annotated directly: part of, IEA; ISS (4):
- WBP4 (WW domain binding protein 4)
- BUD13 (BUD13 homolog)
- EFTUD2 (elongation factor Tu GTP binding domain containing 2)
- CWC22 (CWC22 spliceosome associated protein homolog)

GO term: U2-type precatalytic spliceosome
A spliceosomal complex that is formed by the recruitment of the preassembled U4/U6.U5 tri-snRNP to the prespliceosome. Although all 5 snRNPs are present, the precatalytic spliceosome is catalytically inactive. The precatalytic spliceosome includes many proteins in addition to those found in the U1, U2 and U4/U6.U5 snRNPs.
Identifier: GO:0071005
Synonyms: major precatalytic spliceosome
Parent terms: is a U2-type spliceosomal complex; is a precatalytic spliceosome
